Tektins (TEKT)
Homo sapiens, HGNC gene groups

Tektins are cytoskeletal proteins found in cilia and flagella as structural components of outer doublet microtubules. They are also present in centrioles and basal bodies. They are polymeric in nature, and form filaments. They include TEKT1, TEKT2, TEKT3, TEKT4, TEKT5. References: PMID:18671835.

Identifier: HGNC group 949

Members (5):
TEKT1, TEKT2, TEKT3, TEKT4, TEKT5
